GO term: rRNA binding
Species: Bos taurus
Database: Gene Ontology annotations
Description: Binding to a ribosomal RNA.
Identifier: GO:0019843
Parent terms: is a RNA binding
Child terms with annotated genes: 5S rRNA binding (9); rRNA primary transcript binding (4); large ribosomal subunit rRNA binding (9); small ribosomal subunit rRNA binding (5)
Aspect: molecular function
Evidence codes: IBA biological aspect of ancestor; IEA electronic annotation; ISS sequence or structural similarity

Genes annotated directly (8):
- MRPS27 (mitochondrial ribosomal protein S27): enables, IEA; ISS
- MRPL16 (mitochondrial ribosomal protein L16): enables, IEA; IBA
- NGRN (neugrin, neurite outgrowth associated): enables, ISS
- RPS9 (ribosomal protein S9): enables, IEA; IBA
- SBDS (SBDS ribosome maturation factor): enables, ISS; IEA
- RPF2 (ribosome production factor 2 homolog): enables, IEA; IBA
- ERAL1 (Era like 12S mitochondrial rRNA chaperone 1): enables, IEA; ISS; IBA
- PTCD3 (pentatricopeptide repeat domain 3): enables, IEA; ISS; IBA

Genes annotated directly: enables, IEA (37):
- RPL9 (ribosomal protein L9)
- PPAN (peter pan homolog (Drosophila))
- RPS4Y1 (ribosomal protein S4, Y-linked 1)
- G3MXR3
- IMP4 (IMP U3 small nucleolar ribonucleoprotein 4)
- BRIX1 (biogenesis of ribosomes BRX1)
- G3N2H8
- A0A452DJ23
- G3N0K3
- G3N267
- MRPL20 (mitochondrial ribosomal protein L20)
- A0AAA9SWR2
- IMP3 (IMP U3 small nucleolar ribonucleoprotein 3)
- F1MJH2
- FASTKD2 (FAST kinase domains 2)
- LOC101905894 (large ribosomal subunit protein uL6)
- MRPS6 (mitochondrial ribosomal protein S6)
- E1B983
- TACO1 (translational activator of cytochrome c oxidase I)
- A0AAA9SFF4
- FASTKD5 (FAST kinase domains 5)
- RPF1 (ribosome production factor 1 homolog)
- LOC107132967 (large ribosomal subunit protein uL6)
- A0AAA9T6K1
- A0AAA9T1N2
- F6PWD5
- LOC132344467 (large ribosomal subunit protein uL23)
- PTCD1 (pentatricopeptide repeat domain 1)
- A0AAA9T879
- G3N0T8
- A0A3Q1LQD0
- RPL23A (ribosomal protein L23a)
- RBFA (ribosome binding factor A)
- MTERF4 (mitochondrial transcription termination factor 4)
- E1BGR7
- DDX21 (DExD-box helicase 21)
- A0AAA9TSS4

Genes annotated directly: enables, IBA (4):
- EMG1 (EMG1 N1-specific pseudouridine methyltransferase)
- MRPS7 (mitochondrial ribosomal protein S7)
- NOL12 (nucleolar protein 12)
- RPS5 (ribosomal protein S5)

Further genes annotated to more specific terms (23):
MRPL18, RPL23, MAP3K20, G3N1F5, G3MYE2, RPL12, MRPS18A, MDM2, PES1, F1N3R2, NOP53, F1MDX5, CAVIN1, MRPS18C, MRPL11, RRS1, RPL5, LIPE, RPLP0, UTP23, DDX55, TST, RPUSD4
